Organism: Aspergillus nidulans FGSC A4
Source: Gene Ontology annotations
Aspect: molecular function
Evidence codes: IBA biological aspect of ancestor

Genes annotated directly (2):
- ANIA_05025 (flavin monoamine oxidase family protein): enables, IBA
- aof2 (putative lysine-specific histone demethylase Aof2): enables, IBA

GO term: FAD-dependent H3K4me/H3K4me3 demethylase activity
Catalysis of the removal of a methyl group from a di- or a monomethyl-lysine residue at position 4 of the histone H3 protein. This is a flavin adenine dinucleotide (FAD)-dependent amine oxidation reaction.
Identifier: GO:0140682
Synonyms: histone H3-di/monomethyl-lysine-4 FAD-dependent demethylase activity
Parent terms: is a oxidoreductase activity, acting on paired donors, with incorporation or reduction of molecular oxygen; is a histone H3K4 demethylase activity
